muscle tendon junction
Homo sapiens, Gene Ontology annotations

A cell-substrate junction found at the terminal anchorage site of skeletal muscle cells to tendons.

Identifier: GO:0005927
Synonyms: myotendinous junction
Parent terms: is a cell-substrate junction
Aspect: cellular component
Evidence codes: IBA biological aspect of ancestor; IEA electronic annotation; ISS sequence or structural similarity

Genes annotated directly (4):
- CIB2 (calcium and integrin binding family member 2): located in, IEA
- HMCN1 (hemicentin 1): located in, ISS; IEA
- NRAP (nebulin related anchoring protein): located in, ISS; IEA
- SMPX (small muscle protein X-linked): is active in, IBA | located in, IEA
